GO term: ATPase-coupled lipid transmembrane transporter activity
Species: Homo sapiens
Database: Gene Ontology annotations
Description: Enables the transfer of a solute or solutes from one side of a membrane to the other according to the reaction: ATP + H2O + lipid(in) = ADP + phosphate + lipid(out).
Identifier: GO:0034040
Synonyms: ATP-dependent lipid transmembrane transporter activity
Parent terms: is a ATPase-coupled transmembrane transporter activity; is a lipid transmembrane transporter activity
Child terms with annotated genes: ABC-type bile acid transporter activity (4); ABC-type fatty-acyl-CoA transporter activity (1); ABC-type sterol transporter activity (2)
Aspect: molecular function
Evidence codes: IC inferred by curator; IMP mutant phenotype

Genes annotated directly (2):
- ABCA12 (ATP binding cassette subfamily A member 12): enables, IC (occurs in keratinocyte; occurs in outer epithelium; has input glucosylceramide) PMID:16007253
- ABCC1 (ATP binding cassette subfamily C member 1 (ABCC1 blood group)): enables, IMP (has input sphingosine 1-phosphate) PMID:17050692

Further genes annotated to more specific terms (7):
- ABCC11 (ATP binding cassette subfamily C member 11)
- ABCD1 (ATP binding cassette subfamily D member 1)
- ABCC4 (ATP binding cassette subfamily C member 4 (PEL blood group))
- ABCB11 (ATP binding cassette subfamily B member 11)
- ABCG1 (ATP binding cassette subfamily G member 1)
- ABCC3 (ATP binding cassette subfamily C member 3)
- ABCG4 (ATP binding cassette subfamily G member 4)
